# KPNA6

Organism: Homo sapiens
Source: Harmonizome dataset Pathway Commons Protein-Protein Interactions
Set type: interacting protein
Association: protein-protein associations from low-throughput or high-throughput protein-protein interaction data
Measurement: association by data aggregation

karyopherin alpha 6 (importin alpha 7). Nucleocytoplasmic transport, a signal- and energy-dependent process, takes place through nuclear pore complexes embedded in the nuclear envelope. The import of proteins containing a nuclear localization signal (NLS) requires the NLS import receptor, a heterodimer of importin alpha and beta subunits also known as karyopherins. Importin alpha binds the NLS-containing cargo in the cytoplasm and importin beta docks the complex at the cytoplasmic side of the nuclear pore complex. In the presence of nucleoside triphosphates and the small GTP binding protein Ran, the complex moves into the nuclear pore complex and the importin subunits dissociate. Importin alpha enters the nucleoplasm with its passenger protein and importin beta remains at the pore. The protein encoded by this gene is a member of the importin alpha family. [provided by RefSeq, Jul 2008] (NCBI Entrez Gene Database, 23633)

Genes (194):
ACADM, ADH5, ADNP, ANP32A, ANP32B, ARID4A, ARID4B, ARID5B, BBX, BCL11A, BCL11B, BEND3, BRCA1, BRMS1, BRMS1L, C1QBP, CDK2AP1, CDKN1B, CDYL, CGGBP1, CHD3, CHD4, COIL, CREBBP, CSE1L,
CSNK2A1, CSNK2B, CTBP1, CUL3, DDX21, DHX15, DHX30, DHX9, DKC1, DNTTIP1, EEF1A1, EEF1A1P5, EEF1A2, EHMT2, ELAVL1, EMSY, ESD, FBL, GABARAPL2, GAR1, GATAD1, GATAD2A, GATAD2B, GFPT1, GPATCH4,
GSE1, H3-3A, H3-4, H3-5, H3C15, H3C2, H4C6, HDAC1, HDAC2, HDIP1, HMG20A, HMG20B, HNRNPA1, HNRNPF, HNRNPL, HNRNPU, HNRNPUL1, IDH2, IKZF1, IKZF2, ING1, ING2, IPO5, KDM1A, KDM5A,
KEAP1, KLHL7, KPNA1, KPNA2, KPNA3, KPNA4, KPNA5, KPNB1, LARP7, LMNA, LYAR, MBD2, MBD3, MEPCE, MIDEAS, MIER1, MIER2, MIER3, MKI67, MRTO4, MTA1, MTA2, MTA3, MYO5A, MYO5C,
NHP2, NOLC1, NOP10, NOP2, NOP56, NOP58, NUFIP1, NUP153, NUP50, PABPC1, PFDN2, PFDN5, PFDN6, PHF12, PHF21A, PINX1, POM121, PPAN, PRKAR2A, PWWP2A, RAC1, RB1, RBBP4, RBBP7, RCOR1,
RCOR2, RCOR3, RELB, RERE, RPL17, RPS27, RPS27L, RREB1, RRP9, RSL1D1, RUVBL1, RUVBL2, SAP130, SAP30, SAP30L, SART3, SIN3A, SIN3B, SINHCAF, SKP2, SLC25A3, SMARCA4, SMARCC2, SMARCE1, SNRPB,
SNRPD1, SNRPD2, SNRPD3, SNRPE, SNRPN, SNU13, SPOP, SSB, STAT1, STAT3, SUDS3, TAF9, TARDBP, TBL1XR1, TGS1, TNRC18, TRERF1, TRMT61A, TTC1, TUBA1C, TUBB, UBC, URB1, USP9X, VBP1,
WDR43, WDR5, WRAP53, XRN2, ZBTB2, ZBTB35, ZMYM2, ZMYM3, ZMYND8, ZNF217, ZNF512B, ZNF516, ZNF521, ZNF592, ZNF609, ZNF687, ZNF827, ZNHIT3, ZNHIT6

Link: http://www.ncbi.nlm.nih.gov/gene/23633
